Organism: Drosophila melanogaster
Source: Gene Ontology annotations
Aspect: biological process
Evidence codes: IDA direct assay

Genes annotated directly (1):
- CG11596 (uncharacterized protein): involved in, IDA PMID:38514639

GO term: cellular response to methionine
Any process that results in a change in state or activity of a cell (in terms of movement, secretion, enzyme production, gene expression, etc.) as a result of a methionine stimulus.
Identifier: GO:0061431
Parent terms: is a cellular response to nutrient; is a cellular response to amino acid stimulus; is a cellular response to nitrogen compound; is a cellular response to oxygen-containing compound; is a response to methionine
